protein hexamerization
Gallus gallus, Gene Ontology annotations

The formation of a protein hexamer, a macromolecular structure consisting of six noncovalently associated identical or nonidentical subunits.

Identifier: GO:0034214
Synonyms: protein hexamer assembly; protein hexamer biosynthesis; protein hexamer biosynthetic process; protein hexamer formation
Parent terms: is a protein complex oligomerization
Aspect: biological process
Evidence codes: IEA electronic annotation; ISS sequence or structural similarity

Genes annotated directly (4):
- LETM1 (leucine zipper and EF-hand containing transmembrane protein 1): involved in, IEA; ISS
- SPAST (spastin): involved in, ISS; IEA
- UGDH (UDP-glucose 6-dehydrogenase): involved in, IEA; ISS
- PRPS2 (phosphoribosyl pyrophosphate synthetase 2): involved in, ISS; IEA

Genes annotated directly: involved in, IEA (5):
TWNK, FIGNL1, LRRC8A, LRRC8D, NME3
